Organism: Homo sapiens
Source: Enrichr library GO Biological Process 2026
Set type: genes annotated to a Gene Ontology biological process
Resource: http://www.geneontology.org/

Genes (88):
AAMP, ABL1, ADAM17, AGT, AKT1, AKT2, AKT3, AMOT, ANGPT1, ANGPT4, ANXA3, ATOH8, ATP5F1A, ATP5F1B, BCAR1, BCAS3, BSG, CALR, CD40, CRIPTO, EDN1, EGF, EMC10, ETS1, FGF1,
FGF18, FGF2, FGFR1, FLT4, FOXC2, FOXP1, FUT1, GAB1, GATA2, GATA3, GFUS, GPI, GPLD1, GRN, HIF1A, HMGB1, HSPB1, ITGB1BP1, ITGB3, KDR, LGMN, MAP2K3, MAPK14, MET, NOS3,
NRP1, NRP2, P2RX4, PDCD6, PDGFB, PDPK1, PIK3CB, PIK3CD, PIK3CG, PLCG1, PLG, PLPP3, PRKCA, PRKD1, PRKD2, PROX1, PTK2B, RAC1, RHOB, RIN2, RRAS, SASH1, SCARB1, SEMA5A, SIRT1,
SMOC2, SP1, SPARC, STAT5A, TEK, TGFB1, THBS1, TMEM201, TMSB4X, VEGFA, WNT5A, ZC3H12A, ZNF580

Gene set: Positive Regulation of Endothelial Cell Migration (GO:0010595)
